Organism: Homo sapiens
Source: Enrichr library PFOCR Pathways 2023
Set type: genes read from a pathway figure of a published paper
Resource: https://pfocr.wikipathways.org/

Genes (11):
- AXL (AXL receptor tyrosine kinase)
- BPTF (bromodomain PHD finger transcription factor)
- BRAF (B-Raf proto-oncogene, serine/threonine kinase)
- EGFR (epidermal growth factor receptor)
- EZH2 (enhancer of zeste 2 polycomb repressive complex 2 subunit)
- FOXD3 (forkhead box D3)
- HDAC6 (histone deacetylase 6)
- HGF (hepatocyte growth factor)
- KDM4A (lysine demethylase 4A)
- MET (MET proto-oncogene, receptor tyrosine kinase)
- NRG1 (neuregulin 1)

Set: PMC4695870 F2
Study: PMC4695870
